Gastroparesis
Homo sapiens, Harmonizome dataset DISEASES Text-mining Gene-Disease Association Evidence Scores 2025

Set type: disease
Association: gene-disease associations from automated text-mining of biomedical literature
Measurement: association by text-mining

Genes (273):
MLN, MLNR, GHRL, ATP4A, ATP12A, INS, GHSR, GCG, GET1, GLP1R, NOS1, GAST, TAC1, VIP, ANO1, ALB, PPY, HMOX1, PYY, CCK, KIT, PCSK5, HTR4, TACR1, DPP4,
KITLG, SNCA, SST, CHAT, GIP, MRC1, UCHL1, DRD2, IAPP, CYP3A4, NPY, KCNH2, IL6, GIT2, CRP, CCKAR, HTR1A, TNF, TTR, TRPV1, SLC5A2, LEP, TH, SCT, IGF1,
MBOAT4, PDGFRA, SI, ACHE, IL1B, ELAVL3, MGAM, HRH2, HTR2B, ACE, GDNF, POMC, LIPN, GPT, IL10, SP6, CCR10, BCHE, OPRM1, CRH, ELAVL4, CYP2D6, SOX10, TYMP, OXT,
ACTG2, MAOB, FOS, SLC18A3, HTR3A, NTS, PRL, SLC6A4, SMTN, DPYSL5, REN, AGRP, HTR1B, DDC, CCL28, TPH1, S100B, HMOX2, MYH11, KCNN3, TGM2, KCNA3, HTR2A, SLC5A1, PPIG,
ADRB2, BDNF, GAL, CD68, CELA1, CYP1A2, NPR3, COMT, FABP2, MYH14, GAD2, MYLK, CYP2C19, ALDH18A1, POLG, PTPRC, TGFB1, TRH, CD4, NGF, IFNG, GH1, HTR2C, CELA3B, CARTPT,
NXPH2, EFCAB14, AKR1B1, CCL2, CFTR, AKT1, HCRT, SP9, PTH, AMPH, CLCN2, EPO, CXCL8, ETV1, SLC2A2, DPP10, RNPC3, OCLN, CALCB, LRTOMT, TLR4, CNR1, PTGS2, PDE5A, COPA,
CLCA2, MYO5A, IL1A, DRD3, GAPDH, HTR1D, DPP6, PHOX2B, CALB2, PPP1R14A, AGT, ADIPOQ, CSH1, KLF11, ADRA1D, MAOA, CALB1, MRPL28, KCND2, TRPA1, NFE2L2, CSH2, CLCA4, PPP1R12A, CYP2C8,
ADCYAP1, LIPF, PRKACB, PRKACG, LEPR, CALM3, GUCA2B, PRKACA, IL4, GUCY2C, NPY1R, EDN1, TRPV4, PIEZO2, FFAR2, INSR, CALML4, CALML6, CALML3, CALML5, ACTB, GNB3, BIN1, GLP2R, GH2,
TJP1, CASP3, GPBAR1, CX3CR1, GFAP, ANO2, CYP2C9, PRSS58, PRSS1, GOT2, DNAH8, CD8A, PPARG, IL17A, CYP2B6, RAMP1, EGF, OXTR, CLCA1, P2RY12, GFRA1, JUN, AAAS, MTOR, AVP,
NCOA2, SGO1, GCH1, SLC2A4, MPO, PXDNL, MC4R, UCN2, CSF1, CALCRL, UCN, HTR3B, GPR55, FOXF2, F2, NRTN, NOS3, EDNRB, SLC18A2, PXDN, ACE2, CKMT2, CKMT1B, IL2, CKB,
ARRB2, CKM, PIK3CG, PNMA2, SCN5A, CHGA, RRM2B, DBH, NTRK1, PIK3CB, PIK3CD, SLC6A3, TLR2, SLC9A3, PLP1, GPR119, NPPB, ESR2, ARG1, PIK3CA, EDN3, PRKG1, SYP
